microRNA set: GO0060214 endocardium formation
Species: Homo sapiens
Database: miEAA, miRWalk GO mature

microRNAs (4):
- hsa-miR-148b-3p
- hsa-miR-877-5p
- hsa-miR-181a-5p
- hsa-miR-335-5p
